mmu-miR-143-3p
Mus musculus, Enrichr library miRTarBase 2017

Set type: experimentally supported targets of a microRNA
Resource: http://mirtarbase.mbc.nctu.edu.tw/

Genes (20):
Zyg11b Mapk8 Marchf5 Ptn Ogfrl1 Igfbp5 Ptpn3 Myo5c Vcan Zfp488 Nav1 Dnmt3a Gas2l3 Egln2 Prkce Rreb1 Kras Crebzf Map3k7 Elk1
